microRNA set: Prps1
Species: Mus musculus
Database: miEAA, NPInter mature

microRNAs (23):
- mmu-miR-124-3p
- mmu-miR-126a-5p
- mmu-miR-127-3p
- mmu-miR-148a-3p
- mmu-miR-1903
- mmu-miR-1971
- mmu-miR-1981-5p
- mmu-miR-200b-3p
- mmu-miR-200c-3p
- mmu-miR-22-3p
- mmu-miR-302a-3p
- mmu-miR-338-3p
- mmu-miR-429-3p
- mmu-miR-466f-3p
- mmu-miR-466g
- mmu-miR-466i-3p
- mmu-miR-466l-3p
- mmu-miR-467f
- mmu-miR-676-3p
- mmu-miR-764-3p
- mmu-miR-7a-1-3p
- mmu-miR-7b-5p
- mmu-miR-802-5p
